magnesium ion binding
Candida albicans SC5314, Gene Ontology annotations

Binding to a magnesium (Mg) ion.

Identifier: GO:0000287
Synonyms: magnesium binding; Mg binding
Parent terms: is a metal ion binding
Aspect: molecular function
Evidence codes: IBA biological aspect of ancestor; IEA electronic annotation; ISS sequence or structural similarity

Genes annotated directly (5):
- CAALFM_C100510WA (3-methyl-2-oxobutanoate hydroxymethyltransferase): enables, IBA
- CAALFM_C207140WA (putative phosphoric monoester hydrolase): enables, IBA
- CCE1 (cruciform cutting endonuclease): enables, ISS PMID:10825168
- DUT1 (bifunctional dITP/dUTP diphosphatase): enables, IEA; IBA
- SER2 (phosphoserine phosphatase): enables, IBA

Genes annotated directly: enables, IEA (42):
THI6 ISN1 PDC11 UBA1 ILV2 PRS5 HIS1 KEM1 CAALFM_C402770CA CAALFM_C109440WA CAALFM_C602880WA DNF1 THG1 FAS2 CAALFM_C201860CA LYS5 PGM2 DNF3 AGM1 IPP1 CDC19 CAALFM_C500260WA CAALFM_C401820CA PDC12 FRS1
IDH2 BIO4 IDP1 IDH1 CAALFM_C307490WA LYS12 PPT2 CAALFM_C603260WA CYR1 DRS2 IDP2 PRS1 DNF2 ENO1 RNH1 NEO1 LEU2
